Organism: Homo sapiens
Source: Gene Ontology annotations
Aspect: molecular function
Evidence codes: EXP inferred from experiment; IBA biological aspect of ancestor; IDA direct assay; IEA electronic annotation; ISS sequence or structural similarity

Genes annotated directly (3):
- ALDH1A1: enables, IEA; ISS
- ALDH2: enables, IEA
- ALDH9A1: enables, EXP PMID:10702312; IDA PMID:1799975; IDA PMID:2071588; IDA PMID:2925663; 4 more

GO term: aminobutyraldehyde dehydrogenase (NAD+) activity
Catalysis of the reaction: 4-aminobutanal + NAD+ + H2O = 4-aminobutanoate + NADH + 2 H+.
Identifier: GO:0019145
Parent terms: is a aldehyde dehydrogenase (NAD+) activity
